# FOXP2 (forkhead box P2)

Organism: Homo sapiens
Source: ChEA3, Enrichr query co-occurrence library
Content: the 300 genes that most often appear with the factor in gene lists submitted for enrichment analysis

Co-occurring genes (297):
NFIA, FOXP1, NFIB, MEF2C, MEIS2, RUNX1T1, SOX5, EBF1, ANK2, SOX6, MEIS1, SLIT2, NRXN1, RORA, TCF7L2, ROBO2, PBX1, PTPRD, ZFHX4, DDR2, BCL11A, CADPS2, ESRRG, DACH1, MECOM,
LPAR1, EGR1, ZFHX3, PTP4A3, CACNA2D1, NR2F2, PCDH9, DLEC1, METAP2, RBMS3, ANK3, FGFR2, EFNA5, NCOA3, EPHA7, RELN, SEMA3A, PCDH7, IGFBP5, NR4A2, NBEA, ERBB4, ZBTB20, SEMA6D, PDE4D,
AUTS2, NTRK2, RARB, KCNMA1, EPHA3, NRG1, EPHA4, NAV2, DMD, BNC2, EBF3, AFF3, SLIT1, CADM1, CELF2, DCLK1, NRXN3, ROBO1, CNTNAP2, HDAC9, ZFPM2, SULF1, THBS1, SERPINB8, PDE10A,
PDGFRA, NCAM1, TRPS1, NEGR1, GRIK5, NR2F1, TOX, EGFR, LRIG1, PRKG1, ETV1, TSHZ2, FGFR1, CHD6, CACNA1A, DPYSL2, ADGRL3, SETBP1, PXDN, CACNA2D3, NLGN1, MPP2, PTPRM, EDIL3, CDH19,
SYNE1, MAP1B, CXCL12, SORBS2, PPARGC1A, SYT1, OSER1, ADGRL2, NFIX, PCDHB16, PLCB1, NR3C2, EYA1, GUCY1A1, FOXC1, BACH2, SATB1, SATB2, RUNX1, HMCN1, PDZRN3, GPC6, NELL2, ZEB2, PDE3A,
NRCAM, PLPP3, SLC4A4, PLAGL1, FLRT2, THRB, DST, PLCB4, FBN1, FAT4, FRAS1, RBFOX1, HHAT, PLXNA2, FZD9, SMARCA2, FIGN, EYA4, COL12A1, GLI3, CALD1, BCL11B, THSD7A, AURKB, SOX9,
CCND2, MYT1L, ESR1, NCALD, TGFBR3, PLXNA4, PBX3, PROX1, KIAA1217, BMPER, NPRL3, NOVA1, IGF1, GABRB3, SEMA5A, TEAD1, SFRP1, LIMCH1, KIT, FOS, VCAN, ANK1, GPM6A, DOCK4, SEMA6A,
PAX6, GHR, MMP16, TMTC1, ATF3, FAT3, MET, TGFB2, BMPR1B, PTN, BDNF, CDH11, MAF, EPAS1, SEMA3D, DTNA, CNTN4, CDH13, FBN2, ARID5B, CNTN1, MME, LGALS12, PCDH17, PRUNE2,
MYLK, NR3C1, BCL2, FMO4, LEF1, TENM4, EBF2, MCC, GFRA1, RORB, NTNG2, BHLHE40, CACNA1C, TENM2, FN1, MLF2, ID4, CADM2, LRP1B, GRB10, NCKAP5, SDK1, CTTNBP2, EPHA5, LIFR,
SAMD5, FBXO32, ADAMTS5, SLC8A1, SEMA3C, CACNB2, PDE1A, NRP1, PIK3R1, CCN2, ELAVL2, CSMD1, PTPRG, RIMS1, FOXO1, KLF4, ALCAM, KIF26B, RCAN2, ABCA1, FRY, LAMA2, LSAMP, ATRNL1, MITF,
STOX2, PLXNC1, CYP1B1, PRDM1, PRKCSH, SVEP1, MTUS1, PRRX1, TENM1, ITGB8, DCC, NEDD4L, MPPED2, MRTFA, JAG1, MAFB, EFNB2, AKAP12, MBNL1, CHEK2, IGF1R, KITLG, PCLO, CDK6, NEBL,
CXCL10, DCN, KLF12, LMO7, RUNX2, COL3A1, COBL, SOX11, ENPP2, CSRNP3, ANKS1B, ARHGAP24, NPAS3, ALDH1A1, SCN2A, SPON1, COL14A1, ZEB1, ZBTB16, NTN1, KIF5C, NTRK3
